fucosidosis
Caenorhabditis elegans, Alliance of Genome Resources disease annotations

An autosomal recessive lysosomal storage disease caused by a deficiency of ALPHA-L-FUCOSIDASE activity resulting in an accumulation of fucose containing SPHINGOLIPIDS; GLYCOPROTEINS, and mucopolysaccharides (GLYCOSAMINOGLYCANS) in lysosomes. The infantile form (type I) features psychomotor deterioration, MUSCLE SPASTICITY, coarse facial features, growth retardation, skeletal abnormalities, visceromegaly, SEIZURES, recurrent infections, and MACROGLOSSIA, with death occurring in the first decade of life. Juvenile fucosidosis (type II) is the more common variant and features a slowly progressive decline in neurologic function and angiokeratoma corporis diffusum. Type II survival may be through the fourth decade of life. (From Menkes, Textbook of Child Neurology, 5th ed, p87; Am J Med Genet 1991 Jan;38(1):111-31)

Identifier: DOID:14500
Synonyms: A-fucosidase deficiency; alpha-fucosidase deficiency; alpha Fucosidase Deficiency Disease; alpha-Fucosidase Deficiency Diseases; alpha-L-Fucosidase Deficiency; alpha L Fucosidase Deficiency Disease
Parent terms: is a carbohydrate metabolic disorder; is a Lysosomal Storage Diseases, Nervous System
Evidence codes: IEA electronic annotation

Associated genes (1):
- W03G11.3 (Putative alpha-L-fucosidase): implicated via orthology, IEA based on FUCA1 (Hsa), Fuca1 (Mmu)
